Transcription factor: ZBTB25 (zinc finger and BTB domain containing 25)
Organism: Homo sapiens
Source: TFLink, small- and large-scale evidence (part 1 of 2)

Targets (5536):
ABHD14A-ACY1, PSAP, VPS51, ANKRD54, MCRIP2, CLN3, ATG4B, B4GALT7, RPGR, SH3D19, SMARCD1, ABCC10, SLC52A2, PRICKLE4, SUGP2, ARID4B, SRRM3, MTUS1, PARG, TOMM6, IDUA, PEX16, ARHGEF12, GMPS, PPP1R15A,
TRIM37, BCDIN3D, PCGF1, IGFL4, GAD1, IFTAP, SEC16A, KRIT1, NRIP1, ZSCAN30, GEMIN6, C11orf97, ATRN, CTDNEP1, SNAP47, TXNRD2, RPL31, RNF187, HPR, TMEM179B, CENPS, MFHAS1, ELL, ATP5MF, TNFSF4,
PLSCR1, ATAD3A, BLOC1S5-TXNDC5, NCBP2, SLMAP, MKNK1, CACNG2, ZBED8L, KRI1, RAB37, EIPR1, USP47, HNRNPR, TRAPPC13, EXOSC4, HNRNPUL2, NAT9, HUS1, SNAPIN, SLC45A4, BMS1, SKIC8, CDH23, ZFP36, ARIH2OS,
CHAC2, LDAH, RDH14, SPC24, DST, RFPL2, STX4, ZBTB1, TMSB10, SCAI, TMEM101, HADHA, ZNF410, ITFG1, ZNF20, SYNDIG1L, RPP38, TVP23C, DDB1, GOLGA5, TMEM106B, LHX3, SLC6A12, ZNF74, KLHL17,
HYPK, TMEM208, TFAM, CHCHD7, TMT1B, CUEDC2, SCAMP4, UVSSA, ZMYM1, SH2D7, ISY1, CTNNBL1, C2orf15, NUCLEOLIN, BIVM, FBLL1, IER3, STIL, TNS2, PRNT, FEM1B, MTX2, SUDS3, FKBP15, PPARGC1A,
EXOC3L1, LSM4, TXNL1, CHTF8, EIF4EBP2, CEP290, SDCBP2, LIMK2, TRAF2, EGLN2, FAM221B, FAM227A, FLOT1, EIF2D, FANK1, FZD9, MTM1, PPP2R3B, PIGU, YWHAE, ZNF184, BBC3, PLGRKT, TGIF2, OTUD7B,
RIF1, USP10, CHST8, SLC25A5, ABHD12, CLUH, DEPDC5, DCAF7, UBE2J2, EIF2AK4, ZDHHC21, NSMF, SIRT6, KANSL2, SYT5, HMGB1, EIF5, CEP170, PSTK, ITGB5, ATXN1, ATXN1L, RCOR2, FMC1, ANO10,
SNRPG, PCTP, PAM16, TAF15, APOC4, SDAD1, ESCO1, CHDH, ZMAT1, ISG20, WWOX, NOP16, TRMT5, FXYD2, SLC25A25, ZSCAN26, ZNF554, PTPN14, LEMD2, KIF15, PDGFB, ZNF608, PGBD5, FAM219B, NELFCD,
POLR3GL, RAB11A, PCYT1A, MEN1, MICOS13, TMEM259, FAM135B, ELF3, BIRC6, AKAIN1, METTL21A, KIAA1191, PRDM15, ENPP3, SAC3D1, TSLIG2, POMZP3, TMEM181, CAPN10, F5, INO80B, C19orf67, CCDC97, TBL1X, MRPS17,
KIDINS220, TBX10, WRAP53, MLLT3, GON7, FAAP20, FKBP1A, TNK2, CYRIB, GLRX5, CSK, ALKBH2, ENTREP3, GLIPR1L1, BANP, PHRF1, KIFC2, FAABTP, NDUFA11, CCDC186, PPP1R3E, SIKE1, KRAS, CNDP2, SMYD2,
ZNF420, ARID2, VPS37C, SEMA6C, AOPEP, RAC1, ABCA3, CFAP68, ALOXE3, DYM, DBP, SPAG16, PAQR9, RPL18, CALM2, IRF2, PSMD4, MYNN, MICU3, TMEM126A, IL6ST, MPRIP, SF3A3, CHST3, VCL,
BNIP1, STX10, ZNF106, MEX3D, ZBTB25, AGRN, SLC33A2, MCRIP1, ANAPC5, ZFTRAF1, DOC2A, FRMD3, PSD3, AFF1, ATP6V0A1, ELP6, DMAP1, HSPB9, PDAP1, WSCD1, CDYL, ZSCAN21, ZSWIM4, SORL1, CSMD3,
TRIM69, LAS1L, PGBD4, SMC1B, GALNT4, FBXO30, AKR1A1, PPM1M, OMG, RPL6, SLC39A3, CFAP410, ORMDL3, EXOSC9, ZCCHC2, PDCD10, AAR2, PINK1, ZIM2, RND3, NHLRC1, CNOT11, CHMP7, MRPS10, CENPS-CORT,
NQO2, MBD1, ANKRD40, SDE2, ABI2, MAP3K8, GNAL, TRIM67, SELENOP, VMA12, EP400, CIMIP2B, ZNF614, EEF1B2, ETNK1, SKIL, MIS12, MRPS16, GBX2, MARCHF5, IER2, STAT6, ART5, FAM228B, GNAS,
SOCS4, IMMT, DNAJC16, SENP3, ACAD10, RPL29, PITX1, HEXA, DDX42, CORO1B, VWA5B2, PBX2, RPL26L1, EXO5, PRPF4, LRRC28, LIN54, NOC2L, DTNB, CAMLG, GNAQ, TWF1, NXT1, SLC7A6, CHCHD5,
ADSL, CFAP54, CAMK2N1, MNT, ATP6V1D, D2HGDH, ERVK3-1, NPW, ECT2, CMTM3, RAB24, PUS1, WWC1, MAP4K2, ANKRD24, SCN1B, SPG7, RAP2C, JMJD1C, FGFR3, DECR2, EEF1D, KIAA1586, NFKBIL1, RCN1,
SNX7, MAK, ACAD9, SMC4, KCNH6, TTLL5, TXNRD3, CATSPERD, PPM1D, DNAJC27, AVEN, APOC2, NUP205, ACOX1, DOLPP1, EIF3G, IFT38, ERO1A, RPS10, LDLRAP1, SYP, PDS5B, ABHD17B, OMA1, S100A2,
FAIM, TSSC4, PSMA4, ECPAS, STMN3, TMEM179, NOP14, TMEM254, UBE2D2, RANBP3, SSB, YJU2, SLC7A6OS, RNF128, TNIP1, ASB6, BANF1, ZNF490, ANKRD36B, ITPR3, GDAP1, CCDC106, DNASE1L1, PHYH, KLHL2,
ZNF275, DDX19A, EDC4, CPED1, CDKL4, HNRNPD, DTL, TMEM268, ZNF655, HAGH, RPL22L1, NBPF11, ABR, DDX59, RNF25, LCOR, DRG1, HEATR1, PMS2, DCXR, ZNF668, SLC30A5, EPB41L4B, EIF3L, SESN1,
TUBA4A, SLX4IP, SRFBP1, PKMYT1, ANAPC11, SLC25A15, CAAP1, ADAT3, MAD2L1BP, CRHR1, ABHD5, POLR3E, TBL2, OGT, CUL5, THOP1, PHETA1, PSMB3, TPD52L2, TULP4, FRG1, VMP1, HNF1A, IQGAP1, TGOLN2,
GATB, YME1L1, SOX18, BAP18, DNAH14, ATP2C1, ACSS2, CC2D1A, RC3H1, KIAA0513, PRMT7, FMNL3, COPS7B, IST1, MAGI1, TMBIM6, TPD52L1, POLR2E, SLBP, MBD6, SMAD5, GALE, TRAPPC6B, NDUFV1, SEC23IP,
COL9A2, ZBTB9, ANKAR, BORCS7, NUP43, ESRP2, TSSK3, CFAP298-TCP10L, CDCA5, MCF2L, YTHDC2, JUP, PEX5L, CKAP5, OBSCN-AS1, PABPN1, EVI5, ZFPM1, CCNT1, PPP1R16A, KCNE3, ASPH, DIPK1A, ALKBH1, MAGOH,
B4GALT6, TEX264, GATAD2B, SHLD2, TACC3, SEC11A, MTNAP1, LDHD, TRMT1L, AP4B1, SPSB2, DMTF1, MAPDA, SLTM, RASSF8, DLL1, TMPPE, DAZAP2, RMDN1, SMAD6, DVL2, PHOSPHO1, P4HB, ACTR8, HNRNPU,
CCDC159, NPIPB2, JRKL, ST7, TSEN15, CSNK1G2, PLK3, RNF208, STMN1, VRTN, SIRAL1, OSBPL7, SEPSECS, ALKBH5, CENPQ, CCDC127, PIGBOS1, BPNT1, HES4, CIP2A, TMEM168, BICD1, MCOLN1, DDX19B, SDF4,
FGGY, MLLT6, WDR31, RAB4A, MIGA1, INO80C, CNTD1, MAPK8IP1, SETDB1, SAE1, NDUFB7, CAB39L, RFESD, ZNF274, CPAP, HEXD, TACO1, SMPD3, CLUL1, NUP50, WDTC1, BRF2, GCLC, VDAC2, SNTG1,
MCM7, SULT1A2, BCL2L13, SMIM19, FBXO38, TIMM10, ABRAXAS2, FAM13B, USP33, MCM4, DNAAF9, PKP4, KRTAP5-5, EPRS1, ZKSCAN4, KIF16B, SLC13A3, SLC25A10, ZNF341, POLR2M, SLC15A4, HELQ, COX11, MED23, APOC3,
PARL, SLC30A1, TRDMT1, USH1G, SCFD1, KIF9, CS, PROX1, RASGRF2, LARS2, TMEM256, RPL38, DALRD3, TAF1D, RANBP1, ZNF200, EXOSC1, DFFA, RALGAPA1, DBNL, COX7C, NDUFAF4, SLC39A7, USPL1, OTOP2,
CTNND1, TSNAX-DISC1, EMC8, PHF20L1, ATPAF2, ZC3HAV1, NOD1, ISLR2, ZNF503, PLEKHA6, ADAM17, LPXN, LSM14B, TMBIM4, DCBLD1, DCAKD, CDC42, ZNF841, FKBP4, CEP76, GPN3, SLC35D2, VEGFA, PDE6D, ATG7,
WASHC2C, EFCAB13, C15orf40, KNL1, MTA2, E2F6, NOL10, CTCF, CPSF4L, DOP1B, SEMA3B, COMTD1, RBM6, ABRAXAS1, NPDC1, ZNF528, UBXN1, CHTF18, HSP90B1, MAF1, PRXL2B, TCF12, RBM5, ARID1B, KICS2,
SEC23B, FHAD1, TMEM230, MYO15B, ZNF583, PGS1, TRIP10, PFKFB4, RNF213, SCAMP5, PHTF1, NTMT1, NDRG4, FBXW5, ANKRD12, BACE1, SVIP, RAB5IF, RHOF, TTLL1, STRAP, EPHB4, AP2S1, TMEM222, LBHD1,
FBXO21, ELOC, RBMS1, RAVER1, MXI1, MASTL, RCC1, SECTM1, MSH6, MYRIP, PARP16, KAT7, ZNF780B, POLG, RBM15B, ALG3, IGLV3-19, MISFA, TMEM14A, NDOR1, NIPA1, LIMS1, SLC25A4, CHAF1B, UMPS,
CELF1, KXD1, STX12, CSNK1A1, CLTB, TRIAP1, HYOU1, EFCAB14, MVB12A, WTAP, SPTLC2, TYK2, KLHL20, CLIC1, HLA-A, HINT3, MRPS2, CALCOCO1, C11orf98, ZBBX, EXT1, MAP4K5, NOTUM, PGAM1, TMEM37,
RCN2, TMEM191C, FZD1, RPL13, LIPG, SMARCC2, DDX6, DRC10, BAG5, SLC38A6, TXNDC9, MAPKAPK5, C11orf65, CSNK2A2, CHD6, LHFPL5, ZNF581, ZSWIM7, NPR1, LUC7L, MAG, SATB2, RAB17, ZNF674, GH1,
HNRNPAB, TBX3, ZNF276, BLOC1S1, ZC3H10, SLC4A2, EEF1AKMT4, MRPL24, ADAMTSL5, ABTB2, SF3B3, SH3BGRL2, SNX17, VRK2, SGMS1, TUBGCP5, CYP2E1, KANSL1L, ATP6V0B, TUT1, ZNF784, ARHGEF28, PITPNM1, OAT, SARAF,
CDK9, ZCCHC8, POLDIP2, GPALPP1, PEG3, SDHB, TRAPPC10, FOXRED2, MCU, B3GALNT2, WASHC2A, RHOT2, SYTL2, KDELR1, ZNF766, ZNF112, DPY30, SLC27A5, MKRN2, HPS4, SYT7, TRPC4AP, DNAJC5, TMBIM1, BOD1L1,
RASL10B, ETV5, GCHFR, ZNF280C, PRLHR, SHLD3, TRIP4, ZNF227, CPSF4, RPRD1A, CSKMT, TRMT1, FRS3, C3orf49, TTLL4, SH2D6, H2AX, FIZ1, PELP1, CAPZB, MAP4K1, DENND10, PTP4A3, ZNF587B, TEFM,
RNF185, ZNF764, RIC1, MIS18BP1, PLEKHA7, TTC19, INTS6, CHD9, SS18L1, TIMM22, FCHO2, SLC31A1, KCTD5, NDC80, SLC16A3, ATP11B, BAIAP2, EPB41, ZNF397, CEBPA, ELF2, MMUT, NID1, CLK2, RMC1,
MYO1C, BMI1, TRAK2, RIBC2, MRPL16, COX4I1, TIMP3, ARMC12, HP1BP3, ITPRID2, FOXJ1, HNRNPUL1, ARIH1, RBM4B, LEMD3, WNT10A, SPTBN4, UBA1, PIH1D1, RPS18, SRP19, RAPGEF6, WAC, TMEM63B, CHRAC1,
FAM114A2, NPTX1, ZNF155, WDR82, ERICH1, DNAJA3, PRKCSH, SWT1, PRICKLE1, ZCRB1, LFNG, NPRL3, UNC93B1, DAPK3, ZNF292, BCL7C, PNPT1, FKRP, CREBL2, IFT56, TMED7, DHPS, TYW1, CCT4, SNX3,
MRTO4, NOC4L, FAM193B, AP5M1, RPL7A, EEA1, STAT3, MYLIP, RASAL2, STK11, TRAV41, CHORDC1, GNPTAB, YIF1B, TRMT2A, TLN2, MPND, DPY19L1, SMARCA2, REG4, SOX13, ZNF250, FAM185A, CDT1, PHOSPHO2,
ZBTB41, DHRS4, ENOPH1, CCNYL1, SLC17A9, TTC23, STX16-NPEPL1, RPRD2, WDHD1, IFT74, EIF2B5, ELMOD3, TTC39C, ACAP3, AZI2, CABLES2, UTP23, NFYB, TMEM127, TBC1D16, MEGF9, BORA, PRKCQ, BICDL2, ADAT1,
ATG14, VPS11, TDG, EZR, ERBB2, ZNF565, TMEM161A, COMMD3, PUM2, CMSS1, SECISBP2L, HDAC5, SHANK2, UBE2Z, TOP3B, CLP1, CORO7-PAM16, RPS3, C1orf105, TFEB, E4F1, EARS2, OARD1, TP53TG5, PDIA4,
FBXW11, UTP4, AGT, ZNF770, RAB3IL1, TEX22, NRF1, ZNF267, TCAF2C, VGF, RNF115, UBA52, CCR10, MUTYH, MACF1, CTDSP1, VAX2, HECTD2, CLCF1, MTHFD2L, TMEM198, FAAP100, GPRC5B, LAP3, PTPN11,
ADGRF3, C1GALT1C1L, SMIM12, CARINH, GRK4, NAPA, RPS6, CRTC1, CSTF2T, RILPL1, EIF1B, CYP20A1, DDX27, GVQW3, ARHGEF39, LRIG3, NCOR1, ZNF350, LAMTOR1, CEP57, BAMBI, LEPR, BRSK2, CNST, KMT5A,
IPO4, NUBP2, RANGAP1, AGO2, MOB4, LASP1, TMEM50A, NDUFA3, SH3GLB1, HK2, ZKSCAN1, CWC15, GSX1, CCDC51, PTCD1, MPLKIP, TMCC3, PAGR1, DENND4A, MYO15A, POLR1B, RO60, UQCRH, CDK5, TMEM203,
UIMC1, ZNF512B, RCE1, ECE2, SETD5, ACYP2, PLOD2, GPR37L1, DGUOK, NUDT22, BMP6, CFAP57, MTFP1, ZNF689, AKR1C4, C8orf76, TCERG1, PDS5A, GPAT4, IFITM2, TYW3, ZNF703, GPR35, TBCC, SSBP4,
CCT5, BBS1, IARS1, ARL8B, E2F1, PLK4, INTS10, POLN, YTHDC1, MON1A, PWWP2A, RTBDN, TAF1B, ENC1, UBE2L3, SMOC1, PLPP6, TAF4, AIMP2, TGIF2-RAB5IF, ODR4, TMEM18, PPIL4, BZW1, DEDD,
VPS36, DNAI1, GALM, TRIP13, VWA7, WDR53, HMGA1, SEPTIN1, CENPU, ZNF48, CNOT2, ARHGAP42, ARNT, KIF3B, SIVA1, ZNF318, AADAT, FDX2, POLI, MARCHF8, TMEM250, NIT2, RNF19A, TRIM52, RCC1L,
C2, NDUFA13, RPS17, ABHD13, CHD8, DOK1, ASTL, NIPBL, ZDHHC16, EPC2, MORF4L2, ANKRD2, SCNN1G, GOLGA2, FEM1C, STEAP1, CORO7, DPH1, KBTBD2, PPP2CA, KLHL18, PTDSS1, KIAA1143, ZBTB14, HAUS3,
SERPINB1, INO80E, PEX3, LSM7, ISCA2, EIF2S1, SMG7, GID4, FLT3LG, DSTYK, TBCCD1, C11orf24, PCNA, RPL35, HIBCH, MRPS23, AMMECR1L, MEMO1, ARHGAP40, DKFZp434P228, INO80B-WBP1, CFAP210, DHX16, RBBP5, DNAJB6,
TRAV2, MARK4, TBC1D31, YPEL3, PXYLP1, NEK4, CCM2, TSPAN31, ELOVL6, MAK16, TM2D3, CDC25C, ABCG8, CCDC71, SNX25, SLC25A32, NUFIP1, KPNA4, BCL2L1, STK32C, SDK1, LOX, CDKN1B, EXD2, SLC38A2,
STKLD1, PPP1R9B, SMAP1, LPIN1, NDUFS1, YBX1, RHEX, SH3BGRL3, SELL, TATDN1, RASSF5, TTC7A, PLEKHM3, ZNF622, NKAIN4, FMNL1, PDE7A, BARHL1, MSX1, STK35, GLB1, PIGT, GPRIN1, GNAI2, EBPL,
ASF1B, GLT8D1, NME4, TLCD3B, CGN, KCNK12, MPG, UBN1, ARMC6, GNS, CNTNAP5, EMILIN2, RCOR3, METTL15, ZFHX3, RBM25, VPS52, EXOSC6, RNF43, CDC37L1, MRPL1, ECSIT, SSTR5, ATP11A, ZFP37,
NEK2, CTDSPL2, EMC9, AXIN2, OAZ2, POLR2L, PRDX5, ASPHD1, STAM2, MIPOL1, SERTAD3, PYCR1, EPAS1, GLI4, SCAF1, EOGT, RRP9, MTERF3, KIFC3, RBFA, ATP7B, ZNF256, ACBD4, JARID2, NCBP2AS2,
PEG10, JADE2, CARD10, MGAT1, TMEM79, NFIA, CISD1, NALF2, ITGB1BP1, SMG1, ISG15, C6orf89, EMC1, ATF6, VPS9D1, TMX3, HIKESHI, MTG1, MAPKAPK2, TRIM23, AIFM2, HNRNPA3, MAP1LC3B, PNN, EBNA1BP2,
PRTG, RNF139, WDR47, ACBD5, GYG1, TMEM248, DNAJC14, DDX23, PDPR, ACACA, SCRN2, SOCS7, NFIX, NPHP3, SDCBP, CTR9, MTAP, AFF4, PBX3, PXK, TDRP, MRPL38, CDV3, SNAPC3, LARP1,
NOL12, DNM2, MRPS7, PACRG, DMAC2L, CST3, DSCAML1, SNRPB2, MEGF8, RPS4X, BMPR2, ATPAF1, TSPAN14, ZC3H3, MED22, SLC35D1, SOD2, TCFL5, PPP1R21, RAB11FIP3, BRME1, CNOT12, PRICKLE3, CILK1, RSAD1,
COQ9, MOAP1, TCAF1, RIOX1, NDUFB10, NPM1, BORCS5, HIPK1, PCLAF, ZSWIM9, TDRD10, RAD51D, PLXDC1, PIEZO2, ODC1, TMEM39A, TIPE2, MGAT5, TRIM28, PHB2, TK2, EMC7, NIPAL3, SLC16A13, CEBPG,
ZNF91, DCUN1D4, SREK1, VOPP1, TARS3, NSD2, RBM33, C2CD4A, GRIK4, NDUFAF3, RAD1, C22orf46P, RAB7A, ARHGEF7, PITPNM3, ESRRA, FBXO22, TNRC6A, BBLN, CSNK1D, WARS2, EHMT1, ZCCHC4, TMEM186, PIPOX,
NSUN4, IQCE, BRPF3, RTN4, CDK5R1, RRM2B, LRRC47, SMG6, CCDC88C, ERI1, WDR11, WDR62, COMMD3-BMI1, EIF4E2, PSKH1, TRMT61A, NSG2, DCAF17, GPC2, GLI1, YIPF1, FBXL14, CCT8, MBLAC2, MRPL10,
FAM199X, SIRT3, APEH, TMUB1, ZNF558, CCNK, FBXO45, PIDD1, PSMA7, RNPS1, SLC35B2, CHD2, REV3L, ALG13, CTNNBIP1, PCSK7, GABRE, ZFR, RELN, TRIM41, SRRD, CCDC25, GPR19, UBE2W, KSR1,
ZNF821, METTL4, SPRYD3, THOC2, BRD9, CUL7, GLRX3, OSBP2, CSPP1, CCDC9B, COA8, PSMD13, SEC63, POU6F2, NUP93, ACOX2, NACC2, TAFAZZIN, WDR36, CCDC117, LARP7, ITIH2, GPATCH8, CTPS1, CCZ1B,
ALS2, CD68, FDXACB1, RPL22, UBXN6, GRK2, FAM76B, ANKFY1, TMEM44, JUND, SRPK1, APBA3, ZNF296, SLC41A3, NAPG, HSPA1B, PCF11, HIC1, VPS28, FRA10AC1, GCN1, SLC7A5, CFAP46, ZNF282, ZBTB7A,
ZNF593, IQANK1, MAPT, RNASE11, ENTPD8, ENOX2, UFM1, ZNF136, MARCHF3, RPL8, SP3, RPF2, ANKRD23, NCAPH2, BTK, HIRIP3, TOP1MT, ABITRAM, SLC25A46, PCYOX1L, NEURL4, MAML3, SYNCRIP, ZNF251, EXOG,
NFYA, FOXA2, ZNF579, ZNF544, TMEM242, RXRA, FOXC1, DHX35, LIG4, NOC3L, TLE3, C1orf159, RBM17, GPATCH4, IQCK, DAGLB, NEDD1, PDGFRB, DNAJC25-GNG10, BLTP3B, FNTA, CDC42BPB, TOE1, FBXO32, ITGB1,
TTLL11, USP4, SERGEF, M6PR, RAD9A, NME6, MRPL55, MLX, NOMO3, ACAD8, ZNF398, C8orf33, IMPDH1, CHKA, AFG3L2, DCP1B, PGAP6, PITX3, FKBP1B, ZNF596, ZNF280D, ZNRD2, ZNF501, HLF, GPHRA,
BNIP3, ABCD1, MFAP3, ZNF140, NFAT5, P4HA1, SCGN, TUBE1, STPG1, CNNM4, SLC1A5, TBPL1, ZBTB42, LSM5, PSMD3, GATA4, HSD3B7, HS3ST3B1, LYPLA2, RRBP1, NMRAL1, ABHD14B, CEP57L1, GNA11, MRM3,
TTYH1, MAP2K3, TCOF1, ENDOG, B9D1, PMM2, ZC3H18, FLNB, FOXN2, PLEKHA3, XTBD1, GORASP2, ADH4, KLRG1, RUFY2, ZNF606, SCAND1, CFDP1, PCID2, CCDC15, ENO1, C1orf35, ALDH1B1, ABCE1, GPR162,
RAD54L, EIF2B4, KCNH1, BCKDK, ZDHHC18, ZNF628, EEF1A1, GTF2E2, EIF3E, FUT5, JADE3, BECN1, SEPTIN9, CXXC1, LSM12, SHISA5, COPS7A, AMBRA1, ACOT13, ERC1, NLRP1, TMC4, CST9, SRM, CLK4,
SLC25A13, MAP3K5, GSTCD, CEP170B, EIF3J, PHLDB1, RNF103, SYT17, SLC25A40, XPOT, NEMP2, SMYD4, ARRDC3, FNDC5, TENT4A, PLOD3, ASB3, TBC1D10A, ZNF546, RTKN2, SERINC4, UBE2D3, ARRB1, SASS6, MTHFSD,
PDZD2, RNF215, ATP2B4, ROMO1, DLC1, KAZALD1, UBALD1, KBTBD4, FZD4, TESK1, DCAF11, ATOH8, PTK2B, RCAN3, CPAMD8, TIGD6, SOS1, COX5A, CNTRL, AFP, MED28, KLC2, CDC25B, POLD4, TFPI,
EPS8L2, CYP2W1, CHN2, NKRF, SLC22A4, SAV1, RTF2, ALOX12B, ACY1, VRK3, YWHAQ, TNIP2, TSTD2, RPS3A, AGO3, TRIR, TYW1B, FAM3A, PROZ, ACAP2, RPS11, SPRED2, GPT2, ADCY6, ALG8,
COMMD2, PKP3, ONECUT1, TFPT, KCNB1, SYCE3, POM121C, RARRES2, NUTM1, ALDH3A2, BRD10, MCRS1, SYMPK, BRD3, SNRNP48, VPS37D, NOP58, F2, FAM110A, TMCC1, TRMU, NPPB, EFR3B, MSRB2, MMP23B,
SYNM, DPH7, VEZF1, SLC35B1, COX18, ZNF620, EAPP, EFTUD2, ZNF181, NUDT18, STAT1, APOA1, CHRNA7, METTL6, MED16, DNAAF4, METTL26, POGLUT1, KIF13A, SECISBP2, CFB, LARP4B, SLC25A53, TMA7, CCDC7,
MAP3K4, RXRB, SLC35E1, ARHGEF16, ZNF571, ACKR2, YWHAB, DGAT2, GTF3C5, PLEKHM1, ACTR3, NRBP1, PBRM1, WHAMM, ANKRD63, SNORC, WASL, FAM107B, ARF5, TBCB, GLS, FANCL, SLC66A3, C1RL, NKAP,
SON, FSTL3, JMJD6, MED9, PGGT1B, LRRC14, PPP1R3C, BCKDHA, C9orf85, SLC25A35, FOXK2, CLDN14, GUCY1A2, UBASH3B, NRAS, SEMA4C, CDK4, ZNF12, UPF3B, LZTS2, CIT, LIPT1, ADAM29, ARV1, CHMP4B,
ZBTB34, FAM131A, BRCA1, TKFC, FAM177A1, RUFY4, RUFY3, FIBP, PPP1R2, SETD1A, MIF, METTL2B, KIRREL3, GADD45A, JUN, WDR37, TMEM184A, PHKB, MRPL33, ZNF692, ECHDC2, SERPINI1, HNMT, CARM1, TAF13,
DAPK2, ASIC1, HBQ1, SLC9D1, ECI1, TMCC2, PPP6R1, GPAA1, FAM149B1, EME2, ZNF761, SLC20A2, MAN2C1, EIF2S3, PTGES3, PRCP, NOXO1, AKTIP, HSPBP1, KAT6B, ASCC1, RALA, SFXN4, TMEM256-PLSCR3, PSMD6,
PGAP2, AK6, CYTH2, THAP3, FAM91A1, HOMER2, FUT1, CELSR3, PDHX, BRAT1, CHFR, SIPA1, PGRMC2, TM7SF2, XPO6, MAPK7, CIPC, ATL2, GALT, CACYBP, REX1BD, NFS1, MIEN1, TAF9, RER1,
SLC66A1, FRMD6, VKORC1, KBTBD6, FBXL9P, RPL36, RRP1B, TRAPPC14, YAF2, SLC2A4, TM9SF1, TLL2, KCTD18, CC2D1B, HTRA2, RNF11, SPCS3, IGHMBP2, CLDN6, CHMP6, MTA3, GABARAP, ZNF707, BMF, SERPINA7,
CCDC157, MRPL48, YY1, DHRS13, FOXP1, FARSA, TIPIN, CCDC121, SMIM20, UBL3, NCOA5, PHF10, SRBD1, NFXL1, AMD1, SNX1, MAPK11, PAFAH2, PPA2, PKN2, ATXN7L3B, GPER1, GABBR1, WIZ, SELENOI,
NDUFAF5, ATL1, HPS6, SESTD1, POLR2D, ING5, SGK1, GPX4, GMNC, ASF1A, EMG1, NECTIN3, ZNF524, STK38L, SMDT1, PIGM, KAT5, DCTN5, NIF3L1, BLZF1, HOMEZ, USP43, TPRG1L, PNRC1, ZNF16,
AIDA, PTGR2, TAF8, AP2B1, SELENOH, GAA, NEMF, RAP2A, ICAM1, SLC39A11, KANSL1, MTIF2, DRAM2, STN1, GINS3, ARX, CCDC69, ARMH4, MARCHF4, YES1, TOR1B, INTS14, MZT2A, LPGAT1, TRA2A,
ZNF425, ZNF576, BCAS4, PARP2, ARFGAP1, PTP4A2, COMMD5, ABT1, ENGASE, SEMA6B, KIAA1958, COX10, AGMAT, CCNI, ANKRD20A3P, GRAMD1C, AMN1, MYBBP1A, ZMYND11, MLXIP, ATG13, CLIC4, RPS20, ZFYVE27, BHLHA15,
EHMT2, MFN1, INTS5, C2CD3, VDAC3, LLGL2, HERC3, RPL36A, HNRNPH1, ERMARD, FOXK1, BCO2, RAB31, ID3, ACTRT3, FZR1, OAZ1, TSC1, COA1, CDS2, TPST1, PITPNA, MGRN1, HIVEP1, SORBS1,
GLRA2, FBH1, BAG1, ZBTB46, NUS1, BMERB1, FZD5, SYT4, CRAT, RAB11FIP2, ZNF580, AKAP11, PIERCE1, COA7, COA6, UPP2, HECTD1, NEK1, ARL6IP1, ID2, CYLD, SPA17, JSRP1, TK1, CPSF1,
RPL41, MAP2K1, RAP1B, SLC29A1, PRPSAP2, SETDB2, CYCS, CSNK1E, PPHLN1, RUNDC3A, MAD2L2, DTX4, AP1B1, ADAM28, MTOR, TAOK3, NUDT12, USP34, FOXJ3, TEAD4, SPOP, FAM47E, SNX5, DHRS2, PICALM,
GSR, MAPK8IP3, KAT2A, N4BP1, VASP, AFTPH, AQR, STX18, DRD3, RABL2B, SPTLC1, CHMP2A, BIRC2, LRWD1, STT3B, IRF9, SCAND3, DNM1L, DCLRE1C, ZNF235, MRPL42, EEFSEC, DGKQ, SEC14L1, APLP2,
ZNF746, PRPF3, SLC13A5, BEND7, KCTD15, ZNF609, MAP2K2, PHYKPL, DZIP3, SMIM15, APOB, AKR1C1, DR1, NHSL1, TSG101, AURKAIP1, C18orf21, COPS2, PRKACA, USP40, C6orf62, ZFP36L1, CERS6, SNRNP35, TYW5,
CDK11A, MTTP, SKIDA1, SLC16A5, NCBP3, MRPL28, ATP5MF-PTCD1, PAAT, OCRL, NDUFC1, STAT5B, MAFA, BRPF1, SPTY2D1, TRAIP, DLD, CES2, ARMH3, NUDT9, STX8, EFNB1, ATP6V1B2, DTYMK, HTD2, ZNF384,
TIGD1, MLXIPL, BEND6, PRDM11, SYVN1, RABEP2, PPME1, N4BP2, GEMIN8, DAZAP1, RGPD8, MIS18A, ECD, IFT54, SKIC2, PIGQ, RAB11B, ZFP91, CTSA, UBR7, LSR, ZNF747, CDC42SE2, ZZEF1, TMEM80,
MYCBP2, DCUN1D3, RPS6KC1, FMO5, GTF2A2, VPS18, TRABD2A, EMC3, HEXIM2, ARHGAP4, TMEM41A, TRNAU1AP, MAPK8IP2, SDC4, TENT4B, SLC38A12, SAMD14, RDH11, BUB3, CALU, RPP14, GDE1, INHBE, ATIC, IVNS1ABP,
SNF8, CDC16, ARHGAP32, RING1, EIF1AD, NME2, ABLIM2, GREB1, SPRYD4, STRADA, C22orf39, ZNF174, XIAP, RPS9, RAB42, CNBD2, ZNF594, H1-10, GTF3C2, DKC1, CASKIN2, RAB2B, ZNF195, HNRNPH3, CIRBP,
ADNP, ZNF451, NUBPL, RNF6, PRPF19, TTBK2, ATP5MJ, ZNF394, CCDC150, ZNF706, DUS1L, FANCC, BARD1, KANSL3, LONP1, DHX33, UBB, BAZ1B, UTP3, BCL7B, UBE2F-SCLY, REPIN1, ZFP64, TSPAN4, GRM2,
MZT1, MRPS31, MOGAT3, RAP1A, ZNF326, RPS13, EIF3H, CREB3, NCBP1, DAB1, DHRS4L2, BAG6, RPS15A, TMUB2, PCBD2, POC1B-GALNT4, PSCA, NLE1, OSCAR, SYT14, MYG1, SAMM50, GSTM4, SLIRP, GEMIN5,
TOMM40, IQGAP2, MRPS33, ZFAND4, POLE, SMCR8, EPHA2, WAS, CDCA4, GPBP1, TMEM121, PTPRS, SAFB2, CNIH1, MRPL58, UBE3D, ADAP1, ZNF30, MAP3K14, FOXM1, JRK, RP2, HDDC3, NEO1, PER1,
GPX2, KIF2A, NOP53, STRN4, NFE2L1, GRAMD4, CCDC107, DGAT1, PELI1, CHCHD4, MTR, FAM171A2, ZBTB44, ATXN7L3, GPR137, TMEM70, SLC6A6, GPX1, P2RX6, FLRT3, BMP4, HADHB, OSBPL9, GLMP, ZFYVE9,
BUB1, IBA57, LRRC8A, METTL23, PPIL2, SEMA4B, RBM39, NDE1, SSH2, TOR1A, SHMT1, SORBS3, GOLGA4, PDCD6, FNIP1, MCAT, ZNF672, MTO1, SETD9, MIEF2, WDFY1, NDUFB9, RABL2A, CAPRIN1, SLC7A11,
NR1H3, TIMMDC1, NOP56, BRIX1, PLCG2, PSMC3IP, CREBZF, UTP18, GHRL, NUP107, CEBPB, RRP36, ADAMTS6, MIER1, EPS15, SACM1L, WDR45, MGAT5B, REN, SYNGAP1, MCM8, MTIF3, RPIA, NAA20, TAF5L,
MORN1, GNL3, AP5S1, FGFR2, RWDD1, RHOG, ZNF445, EEPD1, FANCB, CXCL12, FGA, GPHN, DRG2, PRMT5, SLC9A4, KMT5B, CLSTN1, PUSL1, METAP2, SPCS1, KCNQ2, CDKL3, FMR1, TRAPPC5, BTG1,
CRIP1, ZNF436, RPS6KA3, MEIS1, SPATS2L, XRCC2, EEF2, UFL1, LNPEP, HHATL, PEMT, DMKN, CDK11B, POT1, GBA2, NMNAT1, PPP1R26, LRRC8D, LRRC37A3, COXFA4L3, SOX9, ZNF839, CCT6A, STK16, BBOX1,
NBAS, HTR1A, DIP2B, GRN, RBM27, MSTO1, PCNX4, UROD, ABCB10, DENR, CASTOR2, VSIR, ERG28, SIAE, LANCL2, PDCD7, AKAP8, ANKRD39, NSD3, AMOTL2, TRUB1, RAF1, EPM2A, MTF2, GHITM,
ATP5PF, TMEM161B, MADCAM1, MRTFB, CEP43, IL5RA, IKZF3, GPI, HUWE1, ZNF704, PC, STK10, SPINDOC, DHX40, STAM, PUM3, GATC, PLD2, TMED2, THEM4, SERPINB8, SUB1, TRAM2, CHLSN, IGF2BP3,
ANKRD44, PLEKHO2, R3HDM2, RNASEH2A, CDC42EP1, EPHB3, TMEM263, CCDC59, ZNF189, HSPA2, NSFL1C, TOB1, MYSM1, LRP5, ZC3H7A, COG2, MFSD11, INSIG2, PDSS2, ATG16L2, RPH3A, ALG10B, MLST8, GTPBP3, AKR7A2,
DRC2, HOXA4, ZC3H4, KPNA5, ZFP36L2, POM121L2, GABPB1, CYP4V2, CNPY4, PRLR, BCAT1, ZNF638, CLDND2, ZSCAN32, DGKA, MINDY2, DNAJC2, CYTH1, VAPA, ZCCHC9, ELP3, RABEP1, ZMYND8, SEZ6L2, AHSA2P,
NCAPG2, LDLR, LUC7L3, ECH1, CRLS1, CITED2, RBPJ, NOL9, PPP1R3F, VRK1, SFT2D2, RFXANK, CES3, PIGG, CEP120, CNIH4, ZNF426, RBM8A, ZNF572, CMTM8, ZNF79, NCOA3, PAXBP1, MINK1, ALG10,
RFNG, PHIP, NECAB3, THBS4, ASDURF, KIAA1549, CCZ1, RNF216, HSBP1L1, PTRH2, OTUD4, CD300LG, MYO7A, CCDC78, SUZ12, ANO8, FUT8, TAB2, AKAP9, CLTC, IDH3B, PPP4R3B, ARHGEF11, RECQL4, SLC33A1,
SVOP, DIAPH1, VIP, DET1, ATP6V1G2-DDX39B, GOLGA3, AKIRIN2, SLC39A10, FKTN, RPL19, PIP5KL1, RFC1, TNPO3, PBK, C19orf73, TMEM183A, COASY, TAB3, NUP214, EXOC3L4, SRSF6, KPNB1, ACSL4, TSHR, HSBP1,
TAF10, GET4, COG4, SPPL2B, CHTOP, LTN1, RMND1, ZSCAN12, SDHAF3, FAM117B, BROX, GCLM, PPP1R12C, RAD51C, B3GAT3, SYNGR2, SLC35E2B, COX16, STAP2, CNOT10, GGT1, RPS16, TAP2, EHBP1, ZNF217,
TAB1, CAPG, FAM8A1, BRWD1, OSBPL6, CFAP36, NET1, DAB2, TMEM106C, KLF10, DHX32, ARMC10, RPL26, MTFR1L, ARHGEF37, NAB1, MED4, SNRNP27, TMC7, INTS4, CATIP, HINT1, OLFM1, ABHD6, ALAS1,
DCLRE1B, YTHDF3, ATAD3B, GSTK1, KCMF1, KRT18, MBD5, HGS, PRKD3, SRSF11, LRP10, BLOC1S5, CWF19L1, GTPBP8, ASXL2, GLCCI1, PRNP, GDPD2, ATXN2, CDK13, UMAD1, CASZ1, ZNF382, KRT10-AS1, YPEL2
